Organism: Mus musculus
Source: Enrichr library MGI Mammalian Phenotype 2017
Set type: genes associated with a phenotype

Genes (90):
Adcy1, Add2, Adora1, Aff2, Atp1a3, Baiap2, Bdnf, Bsn, Cacna1a, Cacna1c, Cacna2d1, Cacna2d2, Cacnb4, Cacng2, Camk2a, Cd247, Cdh8, Chrm2, Chrm4, Chst10, Clstn1, Creb1, Cspg5, Cyfip1, Dagla,
Dlg2, Dlg4, Dnm1, Doc2b, Drd2, Eif4ebp2, En1, Erc2, Fgf13, Fgf14, Fmr1, Gabrb3, Gjd2, Gpr37, Grid2, Grik2, Grik3, Grik5, Grin2b, Grin2c, Grk5, Il1rapl1, Kcna1, Kcnh3, Kcnj6,
Kcnn2, Kidins220, Lepr, Lzts1, Mapk8ip3, Mbnl2, Nbea, Nlgn1, Nptn, Pax6, Pclo, Pde4b, Pip5k1c, Mbp, Pten, Rims1, Rps6ka3, S1pr2, Sez6, Shank1, Shank3, Slc17a6, Slc17a7, Slc6a3, Slc6a5,
Slc7a10, Slc8a2, Snap25, Snap91, Stx1b, Syn2, Syt1, Syt2, Tmem108, Tnc, Trib2, Unc13a, Unc13c, Vamp2, Wasf1

Gene set: MP:0002206 abnormal CNS synaptic transmission
